Organism: Homo sapiens
Source: Enrichr library GeneSigDB
Set type: gene signatures transcribed from tables of published papers
Resource: https://pubmed.ncbi.nlm.nih.gov/22110038/

Genes (85):
AC010724.3, ADGRE1, ARHGAP24, ASRGL1, ATP6V0D2, BASP1, BCAT1, BCL2L11, C2, CADPS2, CAMP, CCL2, CCL20, CCR5, CD69, CELSR1, CHKA, CLEC5A, CLN8, CSTB, CXADR, CYGB, CYP1B1, DAB2, DANCR,
DNAJC5B, DNASE2B, ENPP5, EPB41L5, FAM20C, FCN1, FGR, FLT1, GATM, GBP2, GCLC, GSR, HSD11B1, IGF1, ITGAX, ITIH5, ITSN1, KCNJ5, KIAA0930, MMP12, MREG, MYOZ1, NFIA, NONO, NPM1,
NR4A2, OASL, PDE4B, PDGFD, PIM1, PIR, PLA2G7, PLEKHB1, RAB11FIP5, RGS2, RND3, RPS6KA2, RRN3P2, SDC2, SECTM1, SELPLG, SLC19A3, SLC26A11, SLC39A11, SLC7A11, SPOCD1, SPP1, TDRD6, TDRD9, TEX14,
TGFBR1, THBS1, TMEM254, TMEM273, TNS1, TPBG, TRAPPC2L, TREM2, VGLL3, WWTR1

Gene list: 16166618-SuppTable1
Study: PMID:16166618
